Factor: AHRR (aryl hydrocarbon receptor repressor)
Species: Homo sapiens
Database: GTRD 20.06
Method: at least one ChIP-seq meta-cluster of the factor in the promoter, -1000 to +100 bp from the transcription start site

Bound genes (1541):
ABHD11, ABI1, AC005229.4, AC005332.1, AC005332.4, AC005614.1, AC005746.2, AC006435.3, AC006449.6, AC008443.4, AC008572.1, AC008686.1, AC010327.5, AC010336.1, AC012501.2, AC012615.1, AC015712.1, AC016027.1, AC016526.4, AC017083.1, AC020765.2, AC020891.1, AC020910.5, AC022916.1, AC055716.3,
AC067750.1, AC068473.5, AC073896.4, AC078846.1, AC078909.1, AC079305.1, AC080013.5, AC083843.2, AC084082.1, AC084116.1, AC087239.1, AC090970.2, AC092944.1, AC100832.2, AC100835.1, AC103724.3, AC121338.2, AC121764.1, AC125603.1, AC126696.1, AC144831.1, AC145285.3, AC211433.2, AC242426.2, AC242426.3,
AC245014.1, AC245014.3, AC246785.3, AC254629.1, ACAN, ACBD5, ACOX1, ACP2, ACSF3, ACTMAP, ACTR2, ACTR3BP2, ADAMTS9, ADAP1, ADARB1, ADCK5, ADGRB3, ADGRE2, ADGRF4, ADH5, ADIPOQ, ADK, AGAP1, AGFG2, AGXT,
AHCTF1, AHRR, AIFM1, AJUBA, AK2, AKAP10, AKNAD1, AKR1D1, AKR1E2, AKT1, AL031710.2, AL034548.1, AL133297.1, AL136131.3, AL137856.1, AL138690.1, AL138760.1, AL157400.5, AL157414.1, AL158847.1, AL160291.1, AL161937.1, AL162311.3, AL353708.1, AL353803.4,
AL356488.2, AL357033.3, AL357078.1, AL359258.2, AL360012.1, AL360270.3, AL365436.2, AL451069.2, AL512598.1, AL590787.1, AL691403.2, AL691432.2, ALCAM, ALG8, ALKBH1, ALKBH5, ALKBH8, AMZ2, ANAPC13, ANAPC2, ANG, ANKFY1, ANKRD12, ANKRD33BP1, ANKRD9,
AP001412.1, AP003419.2, AP3M2, AP3S1, AP3S2, AP4E1, AP5B1, APBA2, APBB3, APEH, APMAP, APPBP2, APRT, ARAF, ARFRP1, ARHGAP5, ARHGEF1, ARHGEF9, ARID2, ARL16, ARL3, ARL4A, ARRB1, ARRB2, ARRDC2,
ARRDC3, ASAH1, ASAP2, ASCC2, ATF3, ATF7IP, ATG12, ATP1B3, ATP2A2, ATP6V0E2, ATXN1, ATXN2L, ATXN7, ATXN7L1, ATXN7L3, ATXN7L3-AS1, AXDND1, AXIN2, AZIN1, B3GALNT1, B3GAT3, B4GAT1, B4GAT1-DT, BAMBI, BATF,
BCAS1, BCAS4, BCL2L12, BCL7A, BCORL1, BFSP1, BFSP2, BHLHE40, BICRAL, BLM, BMF, BMI1, BMP4, BMP7, BMPR1A, BOLA1, BRIP1, BRIX1, BRK1, BRWD1, BTD, BTNL12P, BUD31, C16orf95-DT, C17orf67,
C17orf75, C19orf53, C1orf216, C1QBP, C21orf58, C2orf42, C5orf24, C7orf25, C8G, CA13, CA5BP1, CA8, CABP1, CACYBP, CADPS, CAMSAP2, CAND1, CAPZA2, CAT, CAV2, CAV2-DT, CBLN3, CCDC107, CCDC112, CCDC146,
CCDC174, CCDC59, CCDC88C, CCDC88C-DT, CCDC97, CCNL1, CCT4, CD22, CD302, CD63, CDC14B, CDC20, CDC20-DT, CDC42EP3, CDC50A, CDCA2, CDCA7L, CDK20, CDK2AP2, CDKN1A, CDKN1B, CDON, CDS1, CDYL, CDYL-AS1,
CEACAMP10, CELSR3, CENPP, CEP112, CEP15, CEP63, CEP83, CEP83-DT, CFAP251, CFAP418, CFL1, CGRRF1, CHCHD7, CHCT1, CHD1L, CHN2, CHRM1, CHSY1, CIART, CIB2, CIPC, CISD2, CIT, CIZ1, CLDN12,
CLK3, CLNS1A, CMTM3, CNBD2, CNN2, CNNM2, CNOT2, CNOT9, COA6, COA6-AS1, COMMD1, COP1, COPS4, COQ4, COQ7, COQ7-DT, COX16, COX17, CPEB4, CPLANE2, CPSF4, CPT1A, CREBBP, CREBRF, CROCCP2,
CRTC2, CRTC3-AS1, CSDE1, CSNK2B, CTB-30L5.1, CTDP1, CTNNA1, CTNNA1-AS1, CTNND2, CTSA, CTTN, CUL1, CUL9, CUTA, CYB561D2, CYCS, CYP1A1, CYP1B1, CYP26A1, CYREN, DCAF11, DCAF4, DCLRE1B, DCLRE1C, DCUN1D4,
DDHD1, DDHD1-DT, DDIAS, DDX39B, DDX39B-AS1, DDX3X, DDX43, DECR2, DEK, DENND2C, DEPDC1B, DEPDC4, DGKE, DGLUCY, DHRS13, DHX15, DHX40, DHX9, DIMT1, DKC1, DNAJB2, DNAJB4, DNAJB5, DNAJB5-DT, DNAJC2,
DNASE1, DNM1, DORIP1, DPP9, DPY19L3, DPY19L3-DT, DSTN, DSTYK, DTNA, DTWD1, DTWD2, DTX4, DYNC1I2, DYNC2I2, DYNLL1, DYNLRB1, E2F7, EBAG9, EED, EEF1A1, EEF1D, EFNA3, EGLN3, EHBP1L1, EID2B,
EIF1, EIF2B1, EIF2B5, EIF3B, EIF4A1, EIF4G2, ELF2, ELMOD3, ELOC, EMD, EML6, ENPP3, ENSG00000063587, ENSG00000159239, ENSG00000163602, ENSG00000166272, ENSG00000182621, ENSG00000183586, ENSG00000186301, ENSG00000188185, ENSG00000198106, ENSG00000206828, ENSG00000214439, ENSG00000223396, ENSG00000224157,
ENSG00000224479, ENSG00000225173, ENSG00000225511, ENSG00000225549, ENSG00000226644, ENSG00000226659, ENSG00000227036, ENSG00000228350, ENSG00000228432, ENSG00000228737, ENSG00000228782, ENSG00000228933, ENSG00000230185, ENSG00000230641, ENSG00000230955, ENSG00000231909, ENSG00000232412, ENSG00000232445, ENSG00000233396, ENSG00000233806, ENSG00000234076, ENSG00000234494, ENSG00000235354, ENSG00000236021, ENSG00000236352,
ENSG00000238344, ENSG00000239969, ENSG00000240875, ENSG00000242136, ENSG00000244560, ENSG00000244573, ENSG00000244879, ENSG00000245281, ENSG00000245330, ENSG00000245526, ENSG00000245694, ENSG00000246263, ENSG00000247324, ENSG00000248050, ENSG00000250222, ENSG00000250519, ENSG00000251079, ENSG00000251131, ENSG00000251535, ENSG00000253172, ENSG00000253395, ENSG00000254333, ENSG00000254860, ENSG00000255254, ENSG00000255568,
ENSG00000256155, ENSG00000256861, ENSG00000256950, ENSG00000257433, ENSG00000257545, ENSG00000258017, ENSG00000258186, ENSG00000258325, ENSG00000258457, ENSG00000258633, ENSG00000258957, ENSG00000259088, ENSG00000259132, ENSG00000259164, ENSG00000259251, ENSG00000259349, ENSG00000259579, ENSG00000260156, ENSG00000260735, ENSG00000263020, ENSG00000263212, ENSG00000264714, ENSG00000264772, ENSG00000265342, ENSG00000267280,
ENSG00000267318, ENSG00000267395, ENSG00000267416, ENSG00000268107, ENSG00000269811, ENSG00000269961, ENSG00000270976, ENSG00000271888, ENSG00000272104, ENSG00000272162, ENSG00000272663, ENSG00000272994, ENSG00000273154, ENSG00000273299, ENSG00000274430, ENSG00000274760, ENSG00000276784, ENSG00000276923, ENSG00000277830, ENSG00000278050, ENSG00000278144, ENSG00000279140, ENSG00000279613, ENSG00000279971, ENSG00000280186,
ENSG00000282870, ENSG00000283515, ENY2, EPHA3, EPHB1, EPM2AIP1, EPS8, ERBB2, ERBIN, ERCC6, ERCC6L2, ERCC6L2-AS1, ERLIN2, ERLN, ERP29, ESCO1, ESPN, ESRP1, ESYT1, EVA1B, EXD2, EXOSC6, EXT1, EXTL3, FAAH,
FAH, FAM124A, FAM174B, FAM185A, FAM216A, FAM227B, FAM229B, FANCI, FAS, FASTKD2, FAXDC2, FBL, FBXL12, FBXO27, FBXO31, FBXW5, FCHSD2, FGF11, FGF9, FGFR1OP2, FHIP1A, FHIP1A-DT, FIS1, FKBP9, FOSL2,
FOSL2-AS1, FOXA3, FOXJ3, FOXN2, FP325332.1, FRAT1, FREM2, FRG1BP, FRG1HP, FTSJ1, FUBP1, FYN, G3BP1, GABPB1, GAD1, GALNT10, GANAB, GAS2L3, GATA6, GATA6-AS1, GCA, GCAWKR, GET4, GGH, GHR,
GIPC2, GLB1L2, GLCCI1, GLRX5, GLS, GLUL, GMCL1, GNAQ, GNG12, GOLGA1, GOLGA4, GPALPP1, GPANK1, GPC4, GPN3, GPR137, GPR19, GPRC5C, GPSM2, GRB2, GREB1, GRHL2, GRHL2-DT, GRIA2, GRK6,
GRPEL1, GTF2A1, GTF2A1-AS1, GTF2E1, GTF2H3, GTF3C6, GULP1, GVQW3, GZF1, H2AX, H2BC15, H3-3B, H3C11, H3C12, H3C7, H4C1, HACL1, HARS1, HARS2, HBP1, HCCS, HCCS-DT, HDAC5, HEATR6, HECTD1,
HEG1, HELQ, HES1, HEXA, HEXA-AS1, HGS, HIKESHI, HIPK1, HIPK1-AS1, HLA-A, HM13, HMG20A, HMGB1, HMGCL, HMGN4, HMGXB3, HNRNPDL, HNRNPH1, HNRNPUL1, HOXA6, HOXC8, HPS3, HS3ST3B1, HSP90B1, HSPA6,
HSPBP1, HSPD1, HSPE1, HSPE1-MOB4, HUNK, IARS1, IBA57, IBA57-DT, ICAM4-AS1, ICAM5, ID1, ID3, IDH3A, IDI1, IDS, IER2, IFFO2, IFRD1, IFT25, IGF1R, IL5, IL6R-AS1, IL6ST, ILF2, ILK,
ING3, ING5, INHA, INPP4B, INTS13, INTS2, IPO11, IPPK, IQANK1, IRF3, IRX5, ISL2, ITFG2-AS1, ITPR1, JARID2, JMJD6, JPX, JUN, KANSL3, KAT14, KAT2B, KATNBL1, KCNIP2, KCNK2, KCNN4,
KCTD21-AS1, KCTD9, KDM3A, KDM5B, KHNYN, KIAA1958, KIF23, KIF23-AS1, KIF3A, KIFC2, KLC3, KLF10, KLF4, KLF6, KNL1, KNSTRN, KPNB1, KSR2, KXD1, LACTB, LAPTM4B, LARGE1, LARP1, LARP4B, LDAH,
LDB1, LGR4, LHFPL6, LHX4, LHX6, LIMA1, LINC-PINT, LINC00240, LINC00869, LINC01132, LINC01275, LINC01484, LINC01547, LINC01569, LINC01623, LINC01844, LINC01962, LINC02112, LINC02268, LINC02453, LINC02518, LINC02569, LINC02762, LINC02846, LINC03052,
LMAN1L, LMO7, LOC100507053, LOC100652758, LOC100996660, LOC101926907, LOC101928053, LOC101929698, LOC102723324, LOC105369167, LOC105372710, LOC105377134, LOC107984643, LOC107986951, LOC124900275, LOC124903667, LOC124904154, LOC124906209, LOC127814295, LOC646012, LPIN3, LPP, LRCH3, LRFN2, LRIG2,
LRIG2-DT, LRP12, LRRC27, LRRC37A6P, LRRC58, LSM14B, LTA4H, LYRM2, LYSMD3, MACROD2, MADD, MAGED1, MAGOHB, MAML3, MAP1LC3B, MAP2K7, MAP3K9, MAP3K9-DT, MAPK6, MAPK6-DT, MAPKAPK5, MAPKAPK5-AS1, MARCHF6, MARCHF6-DT, MAX,
MB21D2, MBLAC1, MBLAC2, MBNL1, MBNL1-AS1, MBTPS1, MCL1, MCM4, MDH1, MDH1B, MEAK7, MED16, MED23, MEIS2, METTL23, METTL25, METTL2A, MFSD1, MIB2, MIDEAS, MILIP, MINCR, MIR153-1, MIR193BHG, MIR211,
MIR3155A, MIR3178, MIR378D2HG, MIR4251, MIR4448, MIR4521, MIR4664, MIR4734, MIR5087, MIR5093, MIS18BP1, MLF1, MLF1-DT, MLH1, MOCS2, MOCS2-DT, MORF4L2, MPIG6B, MPLKIP, MRFAP1, MRPL44, MRPL53, MRPS15, MRPS18A, MRPS18C,
MRPS2, MRPS23, MRRF, MSL2, MT-CYB, MT-ND1, MT-ND2, MT-ND6, MT-RNR2, MT-TA, MT-TC, MT-TD, MT-TE, MT-TI, MT-TL1, MT-TM, MT-TN, MT-TT, MT-TV, MT-TY, MTF1, MYBL1, MYH9, MYNN, MYOF,
MYRFL, MZT2A, NAA60, NAAA, NADK, NADK2, NADSYN1, NAMPT, NAMPT-AS1, NANS, NCAPG2, NCEH1, NCK2, NCOA3, NDUFA12, NDUFC2, NDUFC2-KCTD14, NDUFV2-AS1, NEAT1, NECTIN4, NEDD1, NEK8, NES, NEURL2, NFE2L1,
NFE2L1-DT, NFE2L2, NFYA, NIPA1, NIPSNAP3A, NISCH, NME1, NME1-NME2, NME2, NOB1, NOD1, NOL8, NOM1, NONO, NOTCH2P1, NPRL2, NQO1, NQO1-DT, NR1H3, NR4A2, NRAV, NRF1, NRK, NRP1, NSD1,
NSG2, NSMAF, NSMCE4A, NSUN4, NUDCD1, NUDT16-DT, NUDT17, NUF2, NUFIP1, NUMA1, NUP58, OARD1, ORC2, OS9, OSBPL10, OSBPL6, OTUB1, OVOL1, OXA1L, OXA1L-DT, OXCT1, P2RY6, P4HB, PA2G4, PABPC1,
PABPN1, PAFAH1B1, PAFAH2, PANK1, PARD3B, PARD6B, PARL, PARP1, PAXBP1, PCBP2, PCBP3, PCF11, PCNT, PDAP1, PDE11A, PDE4DIPP6, PDP1, PDS5A, PEAK1, PET117, PEX1, PEX13, PEX26, PFAS, PFN2,
PGAM1, PGRMC2, PHACTR2, PHF12, PHF3, PHOSPHO1, PIAS3, PIERCE1, PIK3R1, PIK3R3, PIPOX, PIR, PKP4-AS1, PLA2G4B, PLAG1, PLCG1, PLD1, PLEC, PLEKHG2, PLEKHO1, PNPLA8, PNPO, PNRC1, PNRC1-DT, POLD4,
POLG, POLG-DT, POLG2, POLR1A, POLR1E, POLR2L, POLR3B, POLR3E, POLR3G, POLR3K, POP1, POR, PPIA, PPIH, PPIL6, PPM1D, PPOX, PPP1R11, PPP1R12B, PPP1R13B, PPP1R13B-DT, PPP1R14B, PPP1R14B-AS1, PPP1R15B, PPP1R21,
PPP3R1, PPP4C, PPP4R2, PPP4R3A, PPP4R3B, PPP4R3B-DT, PRANCR, PRCP, PRDM10, PRELP, PRKAB2, PRKCD, PRKRIP1, PRMT5, PRMT5-DT, PRMT6, PRMT9, PROSER2, PRRT1B, PRTFDC1, PSMB4, PSMB6, PSMC2, PSMD6, PSMD9,
PSMG3, PSMG3-AS1, PSPC1, PTCD1, PTCD3, PTGES2, PTGES2-DT, PTGES3, PTK2B, PTMA, PTP4A1, PTPRG-AS1, PTRH2, PUS10, PWP1, PWWP2A, PYCR3, QSOX1, R3HDM2, R3HDM2-DT, RAB11A, RAB6C-AS1, RAB8A, RABGAP1L, RABGGTA,
RABL3, RAD1, RAD50, RAD51C, RAD9A, RALGAPA2, RANBP2, RAP2C-AS1, RARG, RASA3, RASSF1, RASSF1-AS1, RBBP8, RBBP8NL, RBIS, RBM17, RBM18, RBM28, RBM48, RBPJ, RCC2, RCOR1, RECQL5, REL-DT, RELA,
RERG, RETSAT, REV3L, REXO4, RGMB-AS1, RGS20, RGS5, RGS6, RHOA, RHOXF1P1, RIC8A, RIDA, RIN1, RIPK4, RIPOR2, RMRP, RN7SL446P, RNA5S17, RNASE4, RNF121, RNF139, RNF139-DT, RNF150, RNF224, RNF43,
RNF7, RNFT1, RNFT2, RNH1, RNU11, RNU6-1, RNU6-2, RNU6-369P, RNU6-450P, RNU6-8, RNU6-9, RNU7-27P, RNVU1-14, RNVU1-15, RNVU1-2, RNVU1-21, RNVU1-2A, RNVU1-3, RNVU1-6, ROCK1P1, ROSSALIND, RPAP3, RPL18, RPL22, RPL22L1,
RPL26L1, RPL26L1-AS1, RPRD1B, RPRM, RPS10, RPS10-NUDT3, RPS12, RPS18, RPS6KA2, RPS6KA5, RPS6KB1, RPSA, RPSAP31, RRM2B, RRN3, RRP12, RRP8, RSAD1, RSBN1, RSU1, RTBDN, RTEL1, RTF2, RUFY1, RUNX1T1,
S100PBP, SAAL1, SAC3D1, SACK1B, SACK1H, SALL4, SAMD12, SAMD4A, SAR1B, SAYSD1, SBNO1, SC5D, SCAANT1, SCAND1, SCAP, SCARNA2, SCARNA20, SCIN, SCNN1A, SCYL2, SDCBP, SEC11A, SEC16A, SEC22B, SEC63,
SECISBP2L, SECTM1, SELENBP1, SEMA4C, SEPHS1, SEPTIN1, SERTAD2, SETD9, SETMAR, SF3B2, SFT2D3, SFXN2, SGF29, SGO2, SIKE1, SIL1, SIPA1L1, SLC16A7, SLC1A5, SLC25A19, SLC25A30, SLC25A45, SLC25A5, SLC25A5-AS1, SLC27A2,
SLC27A5, SLC29A2, SLC2A11, SLC2A4RG, SLC30A1, SLC30A6, SLC35A4, SLC38A1, SLC3A2, SLC44A1, SLC60A2, SLC60A2-DT, SLC6A6, SLC7A1, SLC9A6, SLC9A8, SLFN5, SLIRP, SLX9, SMAD2, SMAP1, SMAP2, SMARCC2, SMARCD2, SMC2,
SMG1P3, SMPD2, SMPD4BP, SMPDL3A, SNAI3-AS1, SNHG10, SNHG17, SNHG7, SNORA17B, SNORA84, SNORD101, SNORD12C, SNRNP25, SNRNP48, SNRPA, SNUPN, SNX11, SNX12, SNX14, SNX16, SNX8, SOCS3, SORBS3, SOS1, SOX6,
SP1, SP3, SPAG17, SPATA2, SPATS2L, SPEN-AS1, SPG21, SPHK2, SPICE1, SPIN1, SPIRE2, SPRED1, SPRING1, SRBD1, SRCAP, SRPK1, SRSF1, SS18, SSBP2, SSR4P1, STAG2, STAG3L5P, STAM2, STARD7, STAT1,
STAT4-AS1, STAT6, STAU2-AS1, STC2, STIP1, STK32C, STMN3, STON1-GTF2A1L, STRN, STX10, SUGCT, SUN1, SUPT16H, SUPT5H, SUSD6, SV2C, SWT1, SYBU, SYMPK, SYNPR, SYNPR-AS1, SZRD1, TAF13, TAF2, TAS2R1,
TBC1D13, TBC1D15, TBC1D19, TBC1D22A, TBC1D25, TBC1D3P1, TBC1D3P1-DHX40P1, TBC1D9B, TBCA, TBX1, TBX3, TCF25, TCP11L2, TCTA, TDRKH, TDRKH-AS1, TEDC1, TENT5A, TFF1, TGFA, TGFB3, TGIF1, THAP12, THAP5, THAP7,
THAP7-AS1, THEM4, THOC2, THOC7, TIA1, TIGD2, TIGD6, TIMM8A, TIPIN, TLCD1, TLK2, TM2D3, TMBIM1, TMED10, TMEM106B, TMEM123, TMEM131, TMEM144, TMEM14B, TMEM14B-DT, TMEM167B, TMEM177, TMEM18, TMEM185A, TMEM248,
TMEM259, TMEM266, TMEM30A-DT, TMEM39A, TMEM69, TMEM70, TMEM9B, TMSB15B, TMTC2, TOP3B, TPH2, TPM4, TPRA1, TPRN, TRAF3IP2-AS1, TRCR1, TRGC1, TRIB1, TRIM33, TRIM35, TRIM37, TRIM41, TRIM9, TRIP12, TRMT10C,
TRMT1L, TRUB2, TSHR, TSLIG2, TSPAN15, TSPAN4, TSPEAR, TSPYL2, TSSK3, TTC39A-AS1, TTC39C-AS1, TTC41P, TTC5, TTC9C, TTI1, TTLL12, TTLL4, TTLL9, TUBA1B, TUBA4A, TUBB4B, TUBE1, TUFT1, TXNL1, UBA6,
UBA6-DT, UBE2D3, UBE2F, UBE2F-SCLY, UBE2N, UBE2S, UBE2V2, UBR5, UBTF, UFSP1, UGT1A6, ULBP3, UQCC6, UQCRB, USP1, USP12, USP32, USP37, USP38, USP38-DT, USPL1, VANGL1, VAPA, VAPB, VDR,
VEGFA, VIRMA, VIRMA-DT, VLDLR, VLDLR-AS1, VMP1, VPS26C, VPS33A, VPS37B, VPS45, VPS51, VPS52, VPS53, VTCN1, VTI1A, VTRNA1-2, VTRNA1-3, WDPCP, WDR26, WDR33, WDR36, WDR37, WDR45B, WDR54, WDR59,
WDR73, XNDC1N, XXYLT1, YARS1, YWHAG, YWHAZ, Y_RNA, ZBTB12, ZBTB14, ZC3H10, ZCCHC7, ZDHHC6, ZER1, ZFAS1, ZFTRAF1, ZGPAT, ZHX1, ZHX1-C8orf76, ZIC2, ZKSCAN8, ZMIZ1, ZMYND8, ZNF101, ZNF140, ZNF141,
ZNF148, ZNF16, ZNF174, ZNF181, ZNF217, ZNF223, ZNF23, ZNF234, ZNF260, ZNF280D, ZNF295-AS1, ZNF311, ZNF331, ZNF35, ZNF398, ZNF419, ZNF473-AS1, ZNF48, ZNF510, ZNF519, ZNF536, ZNF544, ZNF581, ZNF646, ZNF652,
ZNF652-AS1, ZNF668, ZNF669, ZNF687, ZNF687-AS1, ZNF750, ZNF770, ZNF774, ZNF780A, ZNF860, ZNFX1, ZNRF1, ZSCAN2, ZSCAN25, ZSCAN32, ZSCAN9
